Organism: Mus musculus
Source: DIANA-TarBase v9

Targets supported by HITS-CLIP (13):
Cbfb, Ccdc34, Dnttip2, Dusp11, Eef2, Eif4e3, Itpripl2, Lgals1, Peak1, Plec, Prkaca, Slc9a1, Spcs3

microRNA: mmu-miR-6910-5p
